microRNA set: glycoprotein-N-acetylgalactosamine 3-beta-galactosyltransferase activity (GO:0016263)
Species: Mus musculus
Database: miEAA, GO Annotations indirect mature

microRNAs (2):
mmu-miR-301b-3p, mmu-miR-19b-3p
